Organism: Bos taurus
Source: Gene Ontology annotations
Aspect: biological process
Further genes annotated only to more specific terms: 575
Evidence codes: IBA biological aspect of ancestor; IEA electronic annotation; ISS sequence or structural similarity

Genes annotated directly (7):
- ACTB (actin beta): involved in, IBA; IEA
- ACTBL2 (actin beta like 2): involved in, IBA
- ACTG1 (actin gamma 1): involved in, IBA
- ACTL8 (actin like 8): involved in, IBA
- LRATD1 (LRAT domain containing 1): involved in, ISS; IBA
- RAC1 (Rac family small GTPase 1): involved in, IEA; ISS
- SRPX2 (sushi repeat containing protein X-linked 2): involved in, ISS

Genes annotated directly: involved in, IEA (7):
- SCN11A (sodium voltage-gated channel alpha subunit 11)
- ADAM17 (ADAM metallopeptidase domain 17)
- CD34 (CD34 molecule)
- ITGB4 (integrin subunit beta 4)
- DRC4 (dynein regulatory complex subunit 4)
- ETS1 (ETS proto-oncogene 1, transcription factor)
- MMP14 (matrix metallopeptidase 14)

GO term: cell motility
Any process involved in the controlled self-propelled movement of a cell that results in translocation of the cell from one place to another.
Identifier: GO:0048870
Synonyms: cell locomotion; movement of a cell
Parent terms: is a cellular process
Child terms with annotated genes: cilium or flagellum-dependent cell motility (130); cell migration (450); cell motility involved in cerebral cortex radial glia guided migration (3); cytoplasmic actin-based contraction involved in cell motility (1); actin polymerization-dependent cell motility (2); sperm motility (119)
